Gene set: barbed-end actin filament capping (GO:0051016)
Species: Caenorhabditis elegans
Database: WormEnrichr library GO Biological Process AutoRIF Predicted zscore
Set type: genes predicted for the term from their co-expression with genes already linked to it

Genes (200):
aagr-4, acn-1, acy-3, ajm-1, alg-1, alh-3, alp-1, apl-1, asb-2, asd-2, atgp-1, atn-1, B0198.3, bam-2, bar-1, best-14, bicd-1, bli-3, blmp-1, C01B10.11, C05C8.7, C05D10.4, C05D9.3, C11E4.6, C14A4.12,
C14B9.2, C14H10.3, C18C4.7, C34C12.6, C34F6.10, cest-17, clc-8, col-76, cor-1, cpna-1, cyp-42A1, D2092.4, dapk-1, dct-6, deb-1, dec-7, dep-1, dex-1, dlk-1, dnbp-1, dpy-18, dpy-31, dre-1, dys-1, eef-1A.2,
eff-1, egal-1, egl-13, egl-15, egl-19, egl-44, emb-9, exc-5, exc-7, F07A11.4, F10G8.8, F13D11.4, F13D2.1, F14B8.5, F21C10.7, F36G3.1, F43B10.1, F44B9.2, F44E2.4, F54D1.6, F55H12.3, fdgt-1, fln-2, frm-2, frm-5.1,
fut-8, gas-1, gbf-1, gei-1, gid-2, gldi-7, gldi-9, gly-6, got-1.2, grh-1, hex-2, hlb-1, hsp-25, hum-4, hum-5, hum-6, ifb-1, iff-2, ifo-1, inx-12, inx-13, inx-15, inx-5, itx-1, jph-1,
K02G10.5, K09A9.6, K09G1.1, K10D3.4, ketn-1, kgb-1, let-2, let-268, let-4, let-653, let-805, lim-8, lron-9, ltd-1, mab-31, maph-1.1, mca-2, mig-6, mlk-1, mlt-8, mnr-1, mrp-1, mup-2, mxt-1, myo-3,
myrf-1, nep-2, nhl-1, nhr-41, nid-1, noah-1, noah-2, nrfl-1, oac-46, pamn-1, pan-1, pat-12, pat-2, pat-4, peb-1, pes-7, prmn-1, pry-1, ptc-3, ptp-1, ptr-1, ptr-15, ptr-4, R03H10.2, rgl-1,
rml-4, rml-5, rsf-1, sdha-1, set-30, shn-1, sma-5, smp-2, soc-2, sorb-1, subs-4, sup-37, sym-1, sym-2, T03D8.6, T04B8.5, T19B10.2, T19B10.5, T19C4.1, T23F2.2, T28D6.4, tag-278, tag-343, tdo-2, tep-1,
tln-1, tmc-2, tmem-24, tns-1, tsp-14, ucr-2.2, unc-112, unc-44, unc-52, unc-53, unc-68, unc-70, unc-82, unc-83, vab-10, vab-19, W01C8.5, W05F2.4, wdr-62, Y43F4A.1, Y57G11C.31, Y65B4BL.1, yap-1, ZC190.4, zipt-13
